ZNF225 (zinc finger protein 225)
Homo sapiens, ChEA3 tissue library, ovary

Content: genes co-expressed with the factor in samples of this tissue

Co-expressed genes (300):
CEP76, PCDH11X, OR2T29, SLC4A10, ZNF527, ZBTB8B, TSGA13, DDX10P2, MISO1, BBS9, PTPRT, VENTX, CFAP52, RP11-169L17.3, UNC80, FYB2, ZNF285BP, RP11-208P4.1, GARNL3, GOLGA6L1, GABRA1, ABC13-47656900H15.1, CHGB, AC092638.2, CTD-2116N17.1,
BCLAF1P1, WWOX, EFCAB9, GPR155, GSDMB, PUS10, SPATA31F2P, POLQ, HRH4, MARVELD3, C11orf87, RP11-736I10.2, SLC14A2, OAZ3, CCDC144A, ANKUB1, DEPDC4, RP11-153M7.3, HSD17B7P2, ZC3H8, YWHAZP7, AC000095.12, COL6A6, AC005105.2, NLGN4Y,
TCAM1P, ICE2P1, GDAP2, OR13C6P, AC020915.2, ZNF605, RPS15AP6, RP11-20P5.2, GAD2, TMEM161B, AK9, RP11-404K5.2, C17orf75, UBE2D3P3, ZNF713, LYPLA1P3, UBE2Q2P2, TRPA1, MRPS17P1, SDHCP1, RP13-347D8.7, VPS4B, CTD-2509G16.3, CHTF8P1, PIEZO1P2,
SLC2A5, TAS2R30, DNAJA1P4, CNDP1, MYL12AP1, CHCHD2P8, UNC13C, RP4-718P11.1, CDC20B, RP11-726G1.1, THPO, OR2S1P, RP11-438O11.1, IFT88, TRPM6, PPM1B, HSP90B2P, DNAJC18, CASP16P, C6orf163, IL23R, FAM194C, PCP2, RP11-571F15.2, LINC00933,
AC109344.1, MYO3A, RP11-460N11.2, OR11H12, AGMO, CCDC66, NWD1, RP11-457D20.2, CYP4F29P, USP33, KRABD5, SDCBPP3, MARVELD2, CCDC144BP, AC009487.6, RPS20P21, NPM1P2, AC004980.9, MTAPP2, ANKRD30B, GUSBP3, GAPT, AL645728.1, RP11-561N12.1, GTF2H2C,
PGM5P2, CSTL1, CCDC39, DCX, CFAP299, STON1-GTF2A1L, VN1R78P, SPATA1, SLC36A3, TIPE3, CCDC150, ANKAR, TMEM106A, SLC2A3P4, ATP5F1AP3, SBF2, DCLK3, KHDC1, TPTE2P6, SPACA9, LRRC37A3, ZGRF1, CEACAM8, RPL23AP82, AL121578.7,
CLEC4C, NGB, OR52B6, SPDYE4, INMT-MINDY4, DCDC1, CSRP3, MSL3, MTCYBP13, PPIAL4G, RP11-209M4.1, OR7E125P, SHKBP1, GVQW1, GYG2P1, DOCK7, LPAL2, EML6, NOS1AP, GRM7, AC093616.4, F5, HCG22, CD1E, RP11-181D18.4,
GBX1, CTC-360J11.4, MTBP, ST18, C2orf69, SLC17A4, KLRG1, PHF7, CRB1, ANAPC4, CTD-2007N20.1, HMGN5, GLCCI1, RP11-497H16.7, RNASE9, AC012454.4, ZNF587, C8orf34, ZNF471, ATAD5, SYN2, ANKRD36BP2, DNTT, PGK2, TPTE2P5,
ZNF284, CFAP70, SCYL3, KRT18P5, AC111200.2, A2ML1, AC016577.1, KCNMB2, RP11-22C11.1, FAM153A, RP5-859M6.1, ABCA9, RP11-574F21.3, GALNT8, PRMT8, NEXMIF, AC138645.1, CCT6B, RP3-486I3.4, EPHA10, FAM153B, RP11-231P20.2, NPM1P10, BMS1P17, PSG3,
ZNF483, WDR17, CD1C, FAT3, ZNF132, MRAP2, RORB, ADGRE4P, GTF2IP12, PRSS50, PNLIPRP1, CYB5R4, CLEC4F, MTND5P12, BTBD7P1, RP11-333E13.4, CICP13, P4HA3, FDXACB1, GADL1, FAM135B, RP11-1223D19.1, RPS2P35, DCC, CEP290,
ANKRD30BP2, KPNA5, ODF2L, BRCA1, P2RY13, RUNDC1, HERC4, RP11-548K12.5, ANKRD30A, KRT18P58, HAUS6P3, ITGA10, SLC4A8, RP1-179P9.3, PRDM5, TOX4P1, KLLN, SMCO2, OR7A5, RP11-252A24.2, WHAMMP3, CA13, ZNF772, TOB2P1, INTS2,
NRAP, OLAH, AL356053.1, SNAP91, GK5, ZIM2, OR1S2, CYP2T3P, USP37, GTF2IP1, BET1, ADGRF5P1, ZNF852, KIAA0825, RP11-23J9.7, CSPG4P12, IGHV7-56, INTS6, STXBP5L, ERVFRD-3, ZNF417, FOXD4L5, RP11-632K20.7, SEPTIN8, TFAP2D
